lysine transport (GO:0015819)
Homo sapiens, miEAA, GO Annotations indirect mature

microRNAs (89):
hsa-miR-6804-5p, hsa-miR-651-3p, hsa-miR-4715-3p, hsa-miR-3688-3p, hsa-miR-541-3p, hsa-miR-671-5p, hsa-miR-6079, hsa-miR-4784, hsa-miR-1260b, hsa-miR-4731-5p, hsa-miR-24-3p, hsa-miR-4701-5p, hsa-miR-181c-5p, hsa-miR-4735-5p, hsa-miR-657, hsa-miR-122-5p, hsa-miR-4476, hsa-miR-4283, hsa-miR-654-5p, hsa-miR-4689, hsa-miR-3158-5p, hsa-miR-26b-5p, hsa-miR-26a-5p, hsa-miR-181b-5p, hsa-miR-551b-5p,
hsa-miR-3620-5p, hsa-miR-16-5p, hsa-miR-6858-5p, hsa-miR-92a-3p, hsa-miR-125b-5p, hsa-miR-576-3p, hsa-miR-3148, hsa-miR-1227-3p, hsa-miR-4802-3p, hsa-miR-3150b-3p, hsa-miR-652-3p, hsa-miR-4741, hsa-miR-5680, hsa-miR-421, hsa-miR-4775, hsa-miR-4492, hsa-miR-185-3p, hsa-miR-32-5p, hsa-miR-191-5p, hsa-miR-3916, hsa-miR-4786-3p, hsa-miR-181d-5p, hsa-miR-3665, hsa-miR-6828-5p, hsa-miR-6739-3p,
hsa-miR-664a-5p, hsa-miR-4489, hsa-miR-375-3p, hsa-miR-1587, hsa-miR-2467-3p, hsa-miR-181a-5p, hsa-miR-5001-5p, hsa-miR-124-3p, hsa-miR-155-5p, hsa-miR-4675, hsa-miR-590-3p, hsa-miR-3677-5p, hsa-miR-3978, hsa-miR-7852-3p, hsa-miR-6876-5p, hsa-miR-3194-5p, hsa-miR-3919, hsa-miR-4694-3p, hsa-miR-4656, hsa-miR-3678-3p, hsa-miR-5693, hsa-miR-1205, hsa-miR-4717-3p, hsa-miR-328-3p, hsa-miR-762,
hsa-miR-92b-3p, hsa-miR-5683, hsa-miR-1228-3p, hsa-miR-4435, hsa-miR-4794, hsa-miR-6829-5p, hsa-miR-6766-5p, hsa-miR-5589-3p, hsa-miR-6756-5p, hsa-miR-4498, hsa-miR-4537, hsa-miR-1251-3p, hsa-miR-3668, hsa-miR-4756-3p
